Organism: Homo sapiens
Source: Harmonizome dataset Pathway Commons Protein-Protein Interactions
Set type: interacting protein
Association: protein-protein associations from low-throughput or high-throughput protein-protein interaction data
Measurement: association by data aggregation

Genes (500):
AAK1, ABCB1, ABCD3, ABCG2, ACACA, ACOT8, ACOX1, ACTL6A, ACTN4, AGRN, AHNAK, AIMP1, AIMP2, ALB, ALDH3A2, ALYREF, ANP32A, ANXA1, ANXA2, AP2A1, AP2B1, AP2M1, APOB, APP, ARFGEF2,
ARG1, ASAH1, ATP2A2, ATP5F1A, ATP5F1B, AURKA, AURKB, AZI2, BAD, BCAP31, BMP2K, BMX, CAD, CALCOCO2, CALR, CAMK1D, CAMK2D, CAMK2G, CAMKK2, CAPRIN1, CAT, CAVIN1, CBX1, CBX3, CCNT1,
CCT2, CCT3, CCT4, CCT6A, CCT7, CDC20, CDC25A, CDC34, CDC5L, CDK3, CDKN1A, CDKN1B, CHLSN, CHMP2A, CKAP4, CLTC, COL8A1, COPA, COPB1, COPB2, COPE, CSE1L, CSNK2A1, CXCR4, DARS1,
DCD, DDB1, DDOST, DDR1, DDX20, DDX21, DDX5, DHX15, DHX9, DLAT, DLST, DNAJC10, DNAJC13, DSC1, DSG1, DSP, DST, DYNC1H1, DYNC1I2, DYNC1LI1, DYNC1LI2, DYNLL1, ECPAS, EEA1, EEF1D,
EEF1G, EEF2, EFTUD2, EGFR, EIF3A, EIF3B, EIF3C, EIF3D, EIF3E, EIF3F, EIF3G, EIF3H, EIF3I, EIF3L, EIF4G1, ELAVL1, ENO1, EPHA3, EPPK1, EPRS1, EWSR1, EXOSC10, EZR, FAM120A, FASN,
FBXO22, FER, FLG2, FLII, FLNA, FLNB, FOXO3, FUS, FZR1, GAK, GANAB, GAPDH, GCN1, GEMIN4, GEMIN5, GNL3, GOLGA2, GOLGB1, GPRC5A, GRWD1, GSK3A, GSK3B, GSN, GTF2I, GYS1,
H1-1, H3-4, H3C15, H3C2, H4C6, HACD3, HDAC1, HDAC6, HEBP1, HMGB1, HNRNPA1, HNRNPA2B1, HNRNPA3, HNRNPAB, HNRNPC, HNRNPD, HNRNPDL, HNRNPF, HNRNPH1, HNRNPK, HNRNPL, HNRNPM, HNRNPR, HNRNPU, HNRNPUL1,
HNRNPUL2, HRAS, HRNR, HSD17B4, HSP90AA1, HSP90AB1, HSP90B1, HSPA1B, HSPA4, HSPA5, HSPA8, HSPA9, HSPB1, HSPD1, HSPH1, HTATSF1, IARS1, IDS, IGF2BP1, IGF2BP3, IKBKE, ILF2, ILF3, IPO7, IQGAP1,
ITGB4, JUP, KARS1, KLB, KPNB1, KRAS, KRT1, KRT10, KRT13, KRT14, KRT15, KRT16, KRT17, KRT18, KRT19, KRT2, KRT4, KRT5, KRT6A, KRT6B, KRT7, KRT73, KRT77, KRT78, KRT8,
KRT80, KRT9, KTN1, LAMB2, LARP1, LARP4B, LARS1, LGALS3BP, LIMA1, LMNA, LYZ, MAP1B, MAP3K11, MAP3K5, MAPK14, MAPK8, MARK1, MARK2, MARK3, MARK4, MARS1, MATR3, MAX, MDM2, MDN1,
MELK, MET, MLEC, MRE11, MSH6, MTREX, MVP, MYBBP1A, MYC, MYH9, MYL6, NAP1L1, NAT10, NFATC1, NIP7, NONO, NOP2, NPM1, NQO2, NRAS, NSUN2, NUAK1, NUCLEOLIN, NUMA1, PABPC1,
PABPC4, PDHB, PDIA4, PDPK1, PFKP, PHB1, PIGK, PIN1, PKM, PKN1, PKN2, PLEC, POLR1A, POLR1C, POU5F1, PPIA, PPL, PPP2CA, PPP2R5E, PRDX1, PRKAA1, PRKAA2, PRKAB1, PRKAB2, PRKACA,
PRKAG1, PRKAG2, PRKCA, PRKCD, PRKCSH, PRKDC, PRMT1, PRPF19, PRPF4, PRPF6, PRPF8, PSMA2, PSMA4, PSMA6, PSMA7, PSMB1, PSMB4, PSMC1, PSMC2, PSMC3, PSMC4, PSMC5, PSMC6, PSMD1, PSMD11,
PSMD12, PSMD13, PSMD2, PSMD3, PSMD4, PTBP1, PTK2B, PTPA, PTPRO, PUF60, QARS, RACK1, RAD50, RAN, RANBP2, RANGAP1, RARS1, RBBP7, RBMX, RELA, RPL10, RPL10A, RPL11, RPL12, RPL13,
RPL13A, RPL14, RPL15, RPL17, RPL18, RPL18A, RPL19, RPL22, RPL23, RPL23A, RPL24, RPL27, RPL27A, RPL3, RPL30, RPL31, RPL35A, RPL37A, RPL4, RPL5, RPL6, RPL7, RPL7A, RPL8, RPLP0,
RPLP1, RPN1, RPN2, RPS10, RPS11, RPS12, RPS13, RPS14, RPS15A, RPS16, RPS18, RPS19, RPS2, RPS20, RPS21, RPS23, RPS24, RPS25, RPS26, RPS27, RPS28, RPS29, RPS3, RPS3A, RPS4X,
RPS5, RPS6, RPS6KA1, RPS6KA3, RPS6KA4, RPS6KA6, RPS7, RPS8, RPS9, RPSA, RRBP1, RUNX3, RUVBL1, RUVBL2, S100A8, S100A9, SACK1H, SERBP1, SERPINB12, SF3A1, SF3B1, SF3B2, SF3B3, SF3B4, SFPQ,
SGPL1, SHMT1, SIK2, SIK3, SKP2, SMARCA4, SMC2, SMC4, SND1, SNRNP200, SNRNP40, SNRPA1, SNRPB2, SNRPD2, SNRPD3, SNRPE, SNX6, SPR, SPTAN1, SPTBN1, SQSTM1, SRP14, SRP9, SRPK1, STAT3,
STAU1, STK10, STK3, STK33, STK4, STRAP, SUB1, SURF4, SYK, SYNCRIP, TANK, TBK1, TBKBP1, TCP1, TFG, TGM3, THOC2, TMED10, TMED2, TMED9, TNIK, TNK1, TNK2, TNPO1, TP53BP1,
TPR, TRIM28, TTN, TUBA1B, TUBA1C, TUBA4A, TUBB, TUBB3, TUBB4B, UBA52, UBC, ULK3, UPF1, UTRN, VCP, XPO1, XRCC6, XRN2, YBEY, YBX1, YWHAE, YWHAG, YWHAQ, YWHAZ, ZNF326

Set: PIM1
Pim-1 proto-oncogene, serine/threonine kinase. The protein encoded by this gene belongs to the Ser/Thr protein kinase family, and PIM subfamily. This gene is expressed primarily in B-lymphoid and myeloid cell lines, and is overexpressed in hematopoietic malignancies and in prostate cancer. It plays a role in signal transduction in blood cells, contributing to both cell proliferation and survival, and thus provides a selective advantage in tumorigenesis. Both the human and orthologous mouse genes have been reported to encode two isoforms (with preferential cellular localization) resulting from the use of alternative in-frame translation initiation codons, the upstream non-AUG (CUG) and downstream AUG codons (PMIDs:16186805, 1825810).[provided by RefSeq, Aug 2011] (NCBI Entrez Gene Database, 5292)
Link: http://www.ncbi.nlm.nih.gov/gene/5292
